Organism: Homo sapiens
Source: ChEA3 tissue library, osteoblast
Content: genes co-expressed with the factor in samples of this tissue

Co-expressed genes (300):
GOLT1A ARSLP1 SIRPG CSAG2 TOP3BP1 SPANXA1 SPANXA2 GTPBP1 AC243790.1 MX1 OAS3 TNP2 RP11-544M22.13 SUMO1P3 PRPF6 CYP2S1 AC005336.5 HPCAL4 TRIM14 PRKCQ SLC4A11 CMTR1 RP11-852E15.1 CNP FTH1P22
RP1-89D4.1 CLUH CTD-2287O16.3 TNFRSF8 APH1A HPCA GEMIN4 RPS3AP49 DDX23 SDHA HDGF ADAT3 RP11-433C9.3 LARGE2 ST14 SDC1 SPANXN4 PRPF19 AHCYP4 RP11-115M14.1 U2AF2 RANGAP1 CLPSL2 RP11-566K19.11 OAS2
PCIF1 NLRP3 AC104389.31 HTR4 DNAAF19 OR2B11 HSPE1P6 DEFA3 HDAC1 RP11-321E2.10 MCM2 TAF6L AC009237.5 EEF1A1P37 RP11-2G17.1 AC016724.6 CT45A1 FABP5P12 RP1-34B20.19 RP11-453N3.1 RP11-496I2.8 MCM7 GTF3C5 EHD4 HASPIN
RACK1 BRAT1 NUP210 SOX7 FETUB HERC6 RP1-191J18.65 CMPK2 COASY KCNAB3 ITPRIPL1 UCP1 HMGA1 DMBT1 FMNL1 RSAD2 TRAP1 DRD2 XXBAC-BPG181B23.6 GCK USP18 LPAR3 SLC37A4 CD82 SHKBP1
CTC-432M15.3 BAG6 FCMR LIG1 UNC45A MX2 TRAF7 ACOD1 QARS DDX28 EFTUD2 AAMP SIPA1 PATZ1 PKN3 IP6K1 H1-10 GIT1 NFYC CLMN MCM3 DHX30 PFAS MED24 ELAC2
NMT1 OR7E11P USP11 MED16 XAB2 KHSRP TELO2 GMPR TUFM IFIT3 RPL35P1 MYO5C RNF40 SUV39H1 NUP85 ZYG11A CAMP RP11-155N3.4 BRME1 NDUFV1 ART5 NCAPD2 TBL3 CSAG1 SPATA32
CDC25B RP11-137J7.3 UBE2L6 NELFCD APEH TARS2 GYG1P1 SMTNL1 MAP3K11 TNIP1 NRGN TRIM28 JMJD7 CHMP1A RAB39A DDX56 ARAP2 HES7 MCM5 PPP5C MACROH2A1 MAEA PTGDR2 TAP1 NOD2
DNAJA3 HLA-B SMARCB1 ANKRD36BP1 CADM4 CASR ETNK2 UNG FANCG GOT2 ABI3 MICB XRCC3 COL2A1 RP11-284B18.3 TIMELESS NRARP ZDHHC19 SLC27A2 ILRUN IRAK2 MYRF OAS1 RP13-228J13.8 HLA-A
EIF4A3 EEFSEC FOXE1 IL20 TRIM21 IFNLR1 PRMT5 TUBB4B UNK DCAF15 NBPF5P PMEL RBM42 SHPK KATNB1 GMEB2 TMEM201 NFE2L3 CDK4 INPP5D RP11-375N9.2 CPNE1 HERC5 SCN4B DENND2A
F11R RPA1 SLFN13 GINS1 EEF1G TUBA1B POLD1 TMEM215 EIF4A1P10 ACD NEUROG3 MRPS2 NUP93 SLC43A3 CD2BP2 PGAM5 TP53 TUBGCP2 SH3BP1 GTPBP6 HCAR3 HSP90AB2P POLA2 NCAPH SMG5
IFIT1 PRPF31 PTBP1 GPS1 MYBL2 IL4I1 PML SF3A2 TFIP11 HNRNPL SMYD5 JADE2 RP11-122G18.9 EEF1A1 TUBB4A ERAL1 DNM2 SUGP1 EIF4A1P2 CCDC86 SYMPK CDC25A SAP30BP PPIF RP11-778D9.4
EMID1 TOE1 SAMHD1 UBOX5 NOB1 CTB-147C22.3 PEX14 KLHDC4 THEM6 DDX51 TFF3 RABL6 RP11-16E18.1 RPS17P11 PIK3CD CAD RP11-79P5.3 SNX33P1 NOC4L TSPAN9 GPS2P1 KYAT1 MTHFD1 GTF2H4 ADAM8

Transcription factor: TLX2 (T cell leukemia homeobox 2)
